Organism: Homo sapiens
Source: MSigDB 2026.2.Hs, GO biological process

Members (60):
ITGAM AGER ICAM4 ADIPOQ ITGAD ITGAV IL1RN BMP7 IL1B GLDN DSC2 ITGA7 SIRPA FGB CD1D IL10 ITGA4 MADCAM1 CD58 ITGB2 CD44 NINJ1 CD200R1 TNF ITGB3
LCK ITGB1 JUP KLF4 DSP MIR221 VCAM1 ITGAX CXADR PKP2 LILRB2 ITGA2B DSG2 CD200 WNK1 GCNT2 RNASE10 IZUMO1 MAP2K5 FGG FGA PARVA MAPK7 MYADM APOA1
CD47 CEACAM6 ITGA5 ITGB7 CD48 SKAP1 CD2 CTNNA3 THY1 JAM3

Gene set: GOBP_HETEROTYPIC_CELL_CELL_ADHESION
heterotypic cell-cell adhesion
Exact source: GO:0034113
